regulation of smooth muscle cell proliferation
Bos taurus, Gene Ontology annotations

Any process that modulates the frequency, rate or extent of smooth muscle cell proliferation.

Identifier: GO:0048660
Synonyms: regulation of SMC proliferation
Parent terms: is a regulation of cell population proliferation
Regulates: regulates smooth muscle cell proliferation
Child terms with annotated genes: positive regulation of smooth muscle cell proliferation (30); negative regulation of smooth muscle cell proliferation (21); regulation of vascular associated smooth muscle cell proliferation (21)
Aspect: biological process
Evidence codes: IEA electronic annotation; ISS sequence or structural similarity

Genes annotated directly (4):
- XRCC5 (X-ray repair cross complementing 5): involved in, IEA
- XRCC6 (X-ray repair cross complementing 6): involved in, IEA
- NR4A3 (nuclear receptor subfamily 4 group A member 3): involved in, IEA
- CTNNB1 (catenin beta 1): involved in, ISS

Further genes annotated to more specific terms (48):
A0AAF6ZA83, ADIPOQ, AIF1, AKT1, ANG, APLN, APOD, BMP4, BMPR2, CCL5, CDKN1A, CNN1, CTNNBIP1, EDN1, EFEMP2, ELANE, ERN1, FGF2, FOXJ2, GPER1, HBEGF, HMOX1, HTR1B, ID2, IFNG,
IGF1, IGFBP3, IGFBP5, IL10, IL12B, IL6, IL6R, JUN, MEF2D, MMP2, MMP9, MYOCD, NDRG4, P2RY6, PDGFB, PDGFRB, PHB1, PTGIR, SERPINF2, SULF1, TGFB1, THBS1, TNFAIP3
